# congenital secretory chloride diarrhea 1

Organism: Xenopus laevis
Source: Alliance of Genome Resources disease annotations
Evidence codes: IEA electronic annotation

A secretory diarrhea characterized by excretion of large amounts of watery stool containing high levels of chloride, resulting in dehydration, hypokalemia, and metabolic alkalosis that has material basis in homozygous mutation in the SLC26A3 gene on chromosome 7q22-q31.

Associated genes (4):
- slc26a3.2.L (solute carrier family 26 member 3 L homeolog): implicated via orthology, IEA based on SLC26A3 (Hsa)
- slc26a3.2.S (solute carrier family 26 member 3 S homeolog): implicated via orthology, IEA based on SLC26A3 (Hsa)
- slc26a3.3.L (solute carrier family 26 member 3 gene 3 L homeolog): implicated via orthology, IEA based on SLC26A3 (Hsa)
- slc26a3.3.S (solute carrier family 26 member 3 gene 3 S homeolog): implicated via orthology, IEA based on SLC26A3 (Hsa)

Identifier: DOID:0060296
Synonyms: congenital chloride diarrhea; congenital chloride diarrhea, Finnish type; congenital chloride diarrhoea Finnish type; congenital chloridorrhea; congenital secretory chloride diarrhoea 1; congenital secretory diarrhoea, chloride type
Parent terms: is a secretory diarrhea; is a autosomal recessive disease; is a congenital diarrhea; is a inherited metabolic disorder
